Cell type: Polymorphonuclear myeloid-derived suppressor cell, Blood
Species: Homo sapiens
Database: CellMarker 2.0
Papers: Low-density granulocytes activate T cells and demonstrate a non-suppressive role in systemic lupus erythematosus. Annals of the rheumatic diseases 2019 (PMID 31040119)
Tissue: Blood
Condition: normal

Marker genes (1):
- OLR1 (oxidized low density lipoprotein receptor 1): experiment (PMID 31040119)
